Disease: lipoic acid synthetase deficiency
Species: Homo sapiens
Database: GenCC gene-disease validity submissions
Identifier: MONDO:0013762

Genes (1):
- LIAS (lipoic acid synthetase): moderate (autosomal recessive, Ambry Genetics); strong (autosomal recessive, Genomics England PanelApp); strong (autosomal recessive, Labcorp Genetics (formerly Invitae)) PMID:22152680 PMID:24334290; supportive (autosomal recessive, Orphanet) PMID:24334290 PMID:24777537; 2 more
